Organism: Homo sapiens
Source: Gene Ontology annotations
Aspect: biological process
Evidence codes: IBA biological aspect of ancestor; IDA direct assay; IEA electronic annotation; TAS traceable author statement

Genes annotated directly (9):
- ALOX15 (arachidonate 15-lipoxygenase): involved in, TAS; IEA
- ACSBG2 (acyl-CoA synthetase bubblegum family member 2): involved in, IBA
- GSTM4 (glutathione S-transferase mu 4): involved in, IDA PMID:27791009; IEA
- FADS1: acts upstream of or within, IDA PMID:10601301
- ELOVL6: involved in, IDA PMID:20937905
- ALOX12 (arachidonate 12-lipoxygenase, 12S type): involved in, IEA
- ASAH2 (N-acylsphingosine amidohydrolase 2): involved in, IBA
- ACSBG1 (acyl-CoA synthetase bubblegum family member 1): involved in, IBA
- LTC4S (leukotriene C4 synthase): involved in, IDA PMID:27791009

Genes annotated directly: involved in, TAS (10):
- ALOX5 (arachidonate 5-lipoxygenase)
- CYP1A1 (cytochrome P450 family 1 subfamily A member 1)
- CYP1A2 (cytochrome P450 family 1 subfamily A member 2)
- CYP2C8 (cytochrome P450 family 2 subfamily C member 8)
- CYP2C9 (cytochrome P450 family 2 subfamily C member 9)
- CYP2D6 (cytochrome P450 family 2 subfamily D member 6 (gene/pseudogene))
- CYP2E1 (cytochrome P450 family 2 subfamily E member 1)
- CYP3A4 (cytochrome P450 family 3 subfamily A member 4)
- GPX4 (glutathione peroxidase 4)
- PTGS2 (prostaglandin-endoperoxide synthase 2)

Further genes annotated to more specific terms (7):
- ACOT7 (acyl-CoA thioesterase 7)
- GSTM2 (glutathione S-transferase mu 2)
- GSTP1 (glutathione S-transferase pi 1)
- GSTM1 (glutathione S-transferase mu 1)
- ALOX15B (arachidonate 15-lipoxygenase type B)
- ALOX12B (arachidonate 12-lipoxygenase, 12R type)
- ALOXE3 (arachidonate epidermal lipoxygenase 3)

GO term: long-chain fatty acid biosynthetic process
The chemical reactions and pathways resulting in the formation of a long-chain fatty acid. A long-chain fatty acid has an aliphatic tail containing 13 to 22 carbons.
Identifier: GO:0042759
Synonyms: long-chain fatty acid anabolism; long-chain fatty acid biosynthesis; long-chain fatty acid formation; long-chain fatty acid synthesis
Parent terms: is a long-chain fatty acid metabolic process; is a fatty acid biosynthetic process
Child terms with annotated genes: hepoxilin biosynthetic process (8); palmitic acid biosynthetic process (1); leukotriene A4 biosynthetic process (1); lipoxin A4 biosynthetic process (3); lipoxin B4 biosynthetic process (1)
